Organism: Homo sapiens
Source: Harmonizome dataset GO Molecular Function Annotations 2023
Set type: molecular function
Association: gene-molecular function associations from curated gene annotations
Measurement: association by literature curation

Genes (15):
C1QBP, CD44, CEMIP, CHODL, HYAL2, IMPG1, IMPG2, ITIH1, ITIH2, LAYN, LYVE1, STAB2, TNFAIP6, USP17L24, USP17L6P

Set: hyaluronic acid binding
Interacting selectively and non-covalently with hyaluronic acid, a polymer composed of repeating dimeric units of glucuronic acid and N-acetyl glucosamine. (Gene Ontology, GO_0005540)
Link: http://amigo.geneontology.org/amigo/term/GO:0005540
